Organism: Mus musculus
Source: miEAA, Cellular miRNAome Highly expressed mature

microRNAs (4):
- mmu-miR-142a-5p
- mmu-miR-148a-3p
- mmu-miR-21a-5p
- mmu-miR-92a-3p

microRNA set: Highly expressed in Lymphocyte
